negative regulation of cytoplasmic pattern recognition receptor signaling pathway
Mus musculus, Gene Ontology annotations

Any process that stops, prevents, or reduces the frequency, rate or extent of the series of a cytoplasmic pattern recognition receptor signaling pathway.

Identifier: GO:0039532
Synonyms: negative regulation of cytosolic pattern recognition receptor signaling pathway
Parent terms: is a negative regulation of immune system process; is a regulation of cytoplasmic pattern recognition receptor signaling pathway; is a negative regulation of intracellular signal transduction
Regulates: negatively regulates cytoplasmic pattern recognition receptor signaling pathway
Child terms with annotated genes: negative regulation of toll-like receptor 3 signaling pathway (4); negative regulation of toll-like receptor 7 signaling pathway (1); negative regulation of toll-like receptor 9 signaling pathway (6); negative regulation of MDA-5 signaling pathway (4); negative regulation of RIG-I signaling pathway (8); negative regulation of nucleotide-binding domain, leucine rich repeat containing receptor signaling pathway (4); negative regulation of inflammasome-mediated signaling pathway (23); negative regulation of cGAS/STING signaling pathway (24)
Aspect: biological process
Evidence codes: IEA electronic annotation; ISO sequence orthology

Genes annotated directly (4):
- Rnf39 (ring finger protein 39): involved in, ISO
- Tax1bp1 (Tax1 (human T cell leukemia virus type I) binding protein 1): acts upstream of or within, ISO | involved in, IEA; ISO
- Tnfaip3 (tumor necrosis factor, alpha-induced protein 3): involved in, IEA
- Tspan6 (tetraspanin 6): involved in, ISO

Genes annotated directly: involved in, IEA; ISO (4):
Itch Marchf5 Sec14l1 Tarbp2

Further genes annotated to more specific terms (64):
- Aars2 (alanyl-tRNA synthetase 2, mitochondrial)
- Abhd17a (abhydrolase domain containing 17A)
- Abhd8 (abhydrolase domain containing 8)
- Akt1 (Akt serine/threonine kinase 1)
- Aurkb (aurora kinase B)
- Banf1 (BAF nuclear assembly factor 1)
- C1qbp (complement component 1, q subcomponent binding protein)
- Cgas (cyclic GMP-AMP synthase)
- Cptp (ceramide-1-phosphate transfer protein)
- Csnk1a1 (casein kinase 1, alpha 1)
- Cul5 (cullin 5)
- Dhx58 (DExH-box helicase 58)
- Enpp3 (ectonucleotide pyrophosphatase/phosphodiesterase 3)
- Erbin (Erbb2 interacting protein)
- F2rl1 (F2R like trypsin receptor 1)
- Fam120a (family with sequence similarity 120, member A)
- Fbxl2 (F-box and leucine-rich repeat protein 2)
- Gpatch3 (G patch domain containing 3)
- Gramd4 (GRAM domain containing 4)
- Hspa8 (heat shock protein family A (Hsp70) member 8)
- Ifi207 (interferon activated gene 207)
- Igtp (interferon gamma induced GTPase)
- Irgm1 (immunity-related GTPase family M member 1)
- Irgm2 (immunity-related GTPase family M member 2)
- Lamp2 (lysosomal-associated membrane protein 2)
- Lyplal1 (lysophospholipase-like 1)
- Mefv (Mediterranean fever)
- Nlrc3 (NLR family, CARD domain containing 3)
- Nlrx1 (NLR family member X1)
- Nploc4 (NPL4 homolog, ubiquitin recognition factor)
- Ogt (O-linked N-acetylglucosamine (GlcNAc) transferase (UDP-N-acetylglucosamine:polypeptide-N-acetylglucosaminyl transferase))
- Parp1 (poly (ADP-ribose) polymerase family, member 1)
- Pcbp2 (poly(rC) binding protein 2)
- Peli2 (pellino 2)
- Pld3 (phospholipase D family member 3)
- Pld4 (phospholipase D family member 4)
- Ppp6c (protein phosphatase 6, catalytic subunit)
- Ppt1 (palmitoyl-protein thioesterase 1)
- Prkdc (protein kinase, DNA activated, catalytic polypeptide)
- Prmt5 (protein arginine N-methyltransferase 5)
- Ptpn22 (protein tyrosine phosphatase, non-receptor type 22 (lymphoid))
- Ptprs (protein tyrosine phosphatase receptor type S)
- Rab7b (RAB7B, member RAS oncogene family)
- Rictor (RPTOR independent companion of MTOR, complex 2)
- Riok3 (RIO kinase 3)
- Rnf125 (ring finger protein 125)
- Rnf170 (ring finger protein 170)
- Sirt2 (sirtuin 2)
- Smpdl3a (sphingomyelin phosphodiesterase, acid-like 3A)
- Spsb3 (splA/ryanodine receptor domain and SOCS box containing 3)
- Tkfc (triokinase, FMN cyclase)
- Trem2 (triggering receptor expressed on myeloid cells 2)
- Trex1 (three prime repair exonuclease 1)
- Trim11 (tripartite motif-containing 11)
- Trim30a (tripartite motif-containing 30A)
- Trim31 (tripartite motif-containing 31)
- Trim65 (tripartite motif-containing 65)
- Ubqln1 (ubiquilin 1)
- Ufd1 (ubiquitin recognition factor in ER-associated degradation 1)
- Usp18 (ubiquitin specific peptidase 18)
- Zdhhc12 (zinc finger, DHHC domain containing 12)
- Zdhhc18 (zinc finger, DHHC domain containing 18)
- Znfx1 (zinc finger, NFX1-type containing 1)
- Znrf4 (zinc and ring finger 4)
